Gene set: hsa-miR-4645-5p
Species: Homo sapiens
Database: Harmonizome dataset TargetScan Predicted Nonconserved microRNA Targets
Link: http://www.targetscan.org/cgi-bin/targetscan/vert_70/targetscan.cgi?mirg=hsa-miR-4645-5p
Set type: microRNA
Association: target gene-microRNA associations predicted using nonconserved miRNA seed sequences
Measurement: association by computational motif search

Genes (666):
ARF4 EDDM3B YWHAQ ARRDC5 C2CD5 CYYR1 FAM8A1 CR1 GPC5 RSL24D1 CPB1 AMTN RAPGEF6 PRSS35 CNOT6 ZNF250 ARHGEF39 SLC15A4 POLR3C ARHGAP36 TRIL IL3 ZNF544 NEU3 ZIM3
SSTR2 HHLA2 ZNF558 SLAMF8 MKI67 TECPR2 ZBTB14 EIF4B NR3C1 PAPOLG GPR171 LPIN3 EGF CT45A5 AHCY FRAS1 TARP CFAP119 CETN3 SLC51A CDIN1 PLA2G3 TRIM36 SOCS1 FAM110B
CIZ1 MRRF SNX9 HS3ST5 SMC5 CARINH DDHD2 PRKX ATP5MK KLK3 OSM PON1 TMEM139 GSTM2 LCE1E PLEKHJ1 MAST3 SMCO3 PRNP CEP44 SPARC PSORS1C1 CLHC1 SLC34A1 DGKI
ARHGEF28 HAUS2 TM7SF3 ALCAM MSANTD1 APP PATE1 AIRE COIL TRPM6 CNNM3 MBD1 GTF2H5 ERG ACOT11 CLOCK TSPYL5 CPXM2 JPT1 MEAF6 RPIA CIBAR2 WEE2 SEL1L3 GLDC
ITPRIP TRIM8 PERP SLC43A3 CXCR1 TOR1A KRT38 STK16 GPR12 LIAS TDRKH ZNF497 MPPED1 MRPS34 PPP1R16A RABL6 L3MBTL2 PPIP5K1 VDAC3 BTG2 CCNL2 IPO9 NIFK MICB ZNF445
EPCIP AMER2 ECHDC2 SDC1 KCNC3 SDR42E1 TMEM181 MICA ADA2 VAMP4 SRL FAM171A1 TMEM208 REG4 BEAN1 NEXMIF DHCR24 CDH17 SPRY4 ACSBG2 TADA1 IKBKB OLFM4 TRIM52 KMT2A
ZBED4 SLC5A1 R3HCC1L ME2 KCNA5 DHX33 IL15RA ELP3 MRPS18C PRKRIP1 CHST12 CHMP5 STAC2 VTA1 CDC7 EPS8L2 PISD CDKAL1 SGSH TSHR TMEM126B ELF4 ITIH5 FGFRL1 PDXK
ADI1 CEMIP2 TMEM74 NIPAL3 RAB11FIP3 SLC15A2 SH3PXD2B C9orf72 HDAC8 PML SFTPB TRERF1 TCEA2 WT1 LINC01588 LYN CCBE1 ZNF695 DAO GCC1 ZNF100 GCLC PGM2L1 PGF TMEM215
NOTO CD300LF TBC1D24 SIX1 MBNL2 C16orf89 CHAC1 MTR ZNF155 MINDY1 MROH6 CAPNS1 THOC2 ABCF2 CDC50A SHROOM4 CDX2 GNB5 CENPA SHC2 POLR3H RAB39A PCSK9 KCP CCDC50
DUSP28 ACKR3 FSHB DGCR8 CD5L CHST3 FAHD1 ALOXE3 NUBPL COL11A2 CHRFAM7A VMAC PDCD2 C11orf86 SEMA5B TMEM169 G6PC2 HNRNPA0 CFAP20DC FOCAD NIPA2 RRP12 ARSG HECA UPK3B
TMEM82 GPR4 GMEB2 LSM14A TNFSF15 CHRNA7 LRRC14 MBP NXPE1 MKNK2 NPM2 MMD2 IL10RA TFDP2 MAPRE1 KY NENF CCNY PDE4D TEX22 TMEM121B JPH2 METAP2 TMEM79 RHBDD1
USP12 KDM7A IFNG FLYWCH1 CAMKK2 CTDP1 ZBP1 TPRG1L RTN4IP1 SERPINF2 PRR20E PRR29 PRR20D TRIM63 PMM2 SIX5 TMPRSS13 DSG1 PRR20A LMAN1 IDO2 CSF3 ARHGEF12 SUDS3 VIPR1
ANXA5 INSL5 SLC35H1 KNOP1 STARD3 TNIP3 WDCP FXN OXNAD1 PRR20C C2CD2 SIDT1 PRR20B VASH1 CXCL9 EYA1 SLC2A4 SRRM4 GPR132 GALNS DNAJB7 LRRC27 HS6ST1 NCALD GATD1
HSPBP1 FBXO2 ASTN1 TNFRSF10D AQP6 LAMC2 MEGF8 BACE2 EHD4 ABHD14A HP1BP3 TRAPPC10 CDH5 NRIP3 CCDC134 ZNF747 GFAP EREG GATB ZNF766 POLR1G ZNF407 ERI1 SERPING1 ZHX2
CPM RBPJL SLA FBLN5 MTMR1 GMPR IDI2 NCLN TMEM52B MIGA2 NKX3-2 KRTAP5-10 ABCC1 ADH4 SERBP1 VCP TXLNA HCP5 SNAPIN NSD3 DDX11 RCHY1 C15orf40 NFYA FRK
DELE1 CD99L2 HID1 POLR3A RTF1 DTX4 SACK1H ARMC7 SCUBE3 ZNF273 GNAI3 SAMD8 FRMD3 CDCA5 SYNPO2 COQ8A PRRG1 HCFC1 IL16 MZT1 HNF1A PCED1A IL22RA1 MSX2 DRC4
LRRC23 ZSCAN22 CTNNBIP1 FCF1 DCAKD ARSI KCNS1 ECE2 DDX51 H2AJ GGH LRRC10B SLC25A23 P4HB CANT1 AK9 POLD4 PKN3 ANKRD65 CNTN2 STC1 WDR76 BTBD17 INCENP RUSF1
ARSJ TRIM29 PRXL2C KCNA6 PLVAP USP28 CCR8 PUS7L SHE SP100 TTC31 ASPH ZNF212 SP1 SPRED2 RNF125 TOR1AIP2 DMBX1 HOXA10 HIF3A CHKA LINC03042 PARP3 THEM6 RXRA
RDH14 ZBTB3 KNL1 CCP110 SLC39A8 CACNA2D4 TMEM50A SHPRH DCAF10 NT5C1B-RDH14 METTL4 ARVCF SERINC1 OTUD7B SCTR PPCDC SMARCA2 KLHL25 MAP3K9 KPRP IFITM5 HHLA1 MRPL42 CLXN SLU7
EDC3 CBLN1 TRAPPC2 COL6A6 TAP2 IL4R UNG THBS1 SLC4A1 ZNF268 GASK1A BAALC COL25A1 PLA2G15 ADRA2C ALDH8A1 YME1L1 FOXO3 SMYD1 LRBA C17orf107 EMCN HLA-DQA2 DHRSX CYB5D1
MIOX ACACB SPINK6 DPH5 SMC6 MS4A13 VWA3A DHCR7 MAPK11 GUCY2F WRNIP1 CD2BP2 PHETA2 XKR9 ANXA6 DORIP1 CLMB ZNF3 UBE2G2 ENTPD7 STX12 CA13 ZNF587 TIMCC COL4A4
LYPD6 NHLRC4 SYS1 ZNF281 MALL EEPD1 GSG1L RILPL2 TMEM176A DLX3 GSTZ1 MAPDA TMEM94 RALA SEMA3B TPD52L3 ZNF253 KBTBD12 S1PR5 DVL1 SETD5 CYP2W1 CD207 HAVCR2 ANKRD23
TRIM35 BAGE4 RRH CWF19L1 EDN3 NFAT5 WIPI2 WHR1 BAGE5 LRPPRC UBE3C CSMD1 SLC16A1 ETAA1 BAGE3 CPNE8 ZNF668 BAGE2 WNT7B C18orf54 MPIG6B KLF11 CACNG8 TMEM9B TMEM92
MPP3 RAD52 PIAS4 ZNF449 EFNA2 UQCRQ PAPLN EOLA1 SLCO1B3 GJC1 GXYLT2 FOXL1 AFMID ZNF440 PRKAR1A GDF5 TSPAN4 FAN1 KCNK13 APOBEC3F APOBEC3D PHKA1 FRG2 RPAIN ANKRD10
MTMR6 CKB PROM2 FPGT ZNF669 CD46 TRIB2 TMTC3 CLCC1 CCDC30 TMEM98 ATP6V0A1 ZNF10 WWC1 ZNF780A CYGB ATMIN SAMD10 MFAP5 DGCR2 ALG1 GEMIN8 RBM5 CYP2B6 SLC35F2
UBA5 MAN2A2 IBA57 SOX3 NCAPG ZNF69 DHH TRPM7 ATG13 CELF1 ZNF714 NXPH1 PARVA B3GNT3 C19orf12 NIT1 CAAP1 NGRN PLGLB2 PLB1 TBXAS1 PLGLB1 GPR85 ANXA2 AK2
IFITM10 BPTF PHF23 RPS27L SMG6 PLPPR2 LGR4 TPX2 NAALAD2 SUMF2 TRIM66 ITK ZNF35 NDE1 TSPAN3 HMBOX1
